Organism: Mus musculus
Source: Gene Ontology annotations
Aspect: biological process
Evidence codes: IEA electronic annotation; IMP mutant phenotype

Genes annotated directly (4):
- Nrp2 (neuropilin 2): involved in, IMP PMID:19386662; IEA
- Sema3f (sema domain, immunoglobulin domain (Ig), short basic domain, secreted, (semaphorin) 3F): involved in, IMP PMID:19386662
- Nrp1 (neuropilin 1): involved in, IMP PMID:19386662; IEA
- Sema3a (sema domain, immunoglobulin domain (Ig), short basic domain, secreted, (semaphorin) 3A): involved in, IMP PMID:19386662

GO term: ventral trunk neural crest cell migration
The movement of trunk neural crest cells from the neural tube, travelling ventrally through the anterior half of each sclerotome. Trunk neural crest cells that remain in the sclerotome form the dorsal root ganglia containing the sensory neurons. Trunk neural crest cells that continue more ventrally form the sympathetic ganglia, the adrenal medulla, and the nerve clusters surrounding the aorta.
Identifier: GO:0036486
Synonyms: trunk NCC migration through anterior sclerotome; trunk NCC migration within somite; ventral trunk NCC migration
Parent terms: is a trunk neural crest cell migration
